# FOSB (FosB proto-oncogene, AP-1 transcription factor subunit)

Organism: Homo sapiens
Source: ChEA3 tissue library, liver
Content: genes co-expressed with the factor in samples of this tissue

Co-expressed genes (300):
OSM, KLF2, C5AR1, CD83, OTUD1, MMP25, ELANE, AZU1, IGHV3-72, DEFA1B, EGR1, LTF, MMP9, NLRP3, PRTN3, PRRT4, CEBPE, CTSG, EGR4, MPO, OR2B11, MLNR, IGHV3-54, SPI1, DEFA3,
CA1, SLC11A1, IL1B, DEFA1, PGLYRP1, RETN, GPR132, JUN, NR4A1, HK3, CH17-60O17.7, WAS, FMNL1, RP11-1166P10.8, PRAM1, MTCYBP22, NCF1B, DEFA4, IGHJ3P, PLK3, SLC38A9, OSCAR, GPR84, NCF1, DOK3,
MMP8, FBXL14, IGHV3-7, IGHA2, RAB44, IGHG2, CCL3L3, IRS2, BPI, RP11-229P13.27, GPR15, APOBR, IGHV3-71, LLNLF-173C4.2, RP11-192H23.4, FCAR, C15orf40, CFAP144P2, IGHV3OR16-9, RELT, CEBPB, LILRB2, KLF4, MXD1, TNF,
NFAM1, NTNG2, F8A2, GMIP, IL1R2, LMTK1, IGHJ2P, TNFAIP3, CEACAM4, CSF3R, PLEKHO2, IGHJ3, IGHV3-25, IGLV3-6, ITGAM, IGHJ1, IER5, LILRB3, FPR2, TAMALIN, IER2, FUT7, ITGAX, IGHV3-35, TNK2,
AC010184.1, ZC3H12A, CCDC88B, RASGRP4, CTB-14A14.1, IGHA1, IGHV3-23, IGHV3-76, RP1-229K20.5, JUNB, FPR1, MEFV, ELL, RP1-85D24.3, AC018755.18, IGLV8-61, IGHV3OR16-16, MS4A3, IGHJ2, MIDN, HCK, IGHV2OR16-5, IGLV7-43, ARHGAP4, NCF1C,
FOLR3, IGHV3-47, TLNRD1, RGL4, IGHV1-45, SERPINB10, IGHV3-19, JUND, SEMA4A, CSF2RB, HLA-DPA2, C10orf55, SLC15A3, ATP2A3, NR4A2, MAP1S, IGLV10-54, IGKV7-3, IGHV4-4, CCL3L1, NCF4, SEMA6B, IGHV3-6, GPR27, CXCR1,
B3GNT8, LCP2, HSPA7, RP11-398A8.2, RIN3, PPP1R15A, LRRC25, JAK3, NFKBIZ, AGAP2, MMP19, CLEC4E, IGHV3-38, NFKBID, IGHM, EIF4A3P1, IGHV5-51, SH2B2, CYTH4, FAM157A, IGHV3-60, IGHJ4, SLC43A2, EGR3, IGHV3-75,
RGS19, IGHD3-22, RP11-644F5.17, LINGO3, IGHEP1, PEAK3, THBD, MYO1F, RP11-326K13.2, MOB3A, FGR, VAV1, ADGRG3, CSRNP1, CEACAM8, HBD, ASTL, STX11, CCRL2, TNFRSF1B, ARRB2, PADI2, PLCB2, RP11-361F19.1, PRSS57,
ZCCHC13, NLRP12, BAG3, TREM1, AP5B1, KDM6B, IGHV3-66, OR1I1, PLAUR, SOCS3, IL17RA, MARK2P14, IGHV3-52, FRAT1, ACOD1, DNAJB1, EHD1, TAGAP, CH17-224D4.2, RP5-892F13.2, CD177, CEND1P1, LL22NC03-88E1.18, CFP, RP5-1125M8.3,
NRROS, ALOX5, CH17-212P11.4, RASSF2, ZFP36, AC005040.3, RP11-12A2.1, PIK3R5, IGHV3-41, TRIM77BP, NFKBIA, DYNLT4, HSPA1B, IL10, TRPM2, CD163, BICD1P1, SIGLEC5, ICAM3, IGKV1-22, ZNF877P, FGD2, SLC4A1APP2, IGHJ5, IGKV2-38,
BCL2A1, GPR183, FCGR3B, CORO7, MAFB, ADAM8, LSP1, TRBV23OR9-2, ATG2A, ITPRIP, NCF2, C16orf54, NFATC1, PTPRE, PNPLA1, BTBD19, IGHV3-15, DEDD2, GRK6, ARHGEF1, RNASE2, PDE4B, MAP3K8, AC136616.2, FCN1,
IGHV3OR16-13, ZYX, PFKFB3, MTND1P18, CLEC5A, IGHV3-74, IGLJ3, PER1, RP11-65B23.3, KRTAP17-1, ARC, AC103563.5, NR4A3, RP11-815I9.3, MYADM, ABCA13, IGHVII-22-1, RASGRP2, AKNA, SBNO2, VSIR, SIRPB1, MEF2B, IGLV3-27, RP11-326A19.2
